# cell differentiation (GO:0030154) (part 2 of 2)

Organism: Homo sapiens
Source: miEAA, GO Annotations indirect mature

microRNAs, continued:
hsa-miR-4720-5p, hsa-miR-4721, hsa-miR-4722-3p, hsa-miR-4722-5p, hsa-miR-4723-3p, hsa-miR-4723-5p, hsa-miR-4724-3p, hsa-miR-4724-5p, hsa-miR-4725-3p, hsa-miR-4726-3p, hsa-miR-4726-5p, hsa-miR-4727-5p, hsa-miR-4728-3p, hsa-miR-4728-5p, hsa-miR-4729, hsa-miR-4731-5p, hsa-miR-4732-5p, hsa-miR-4733-3p, hsa-miR-4734, hsa-miR-4735-3p, hsa-miR-4735-5p, hsa-miR-4736, hsa-miR-4738-3p, hsa-miR-4739, hsa-miR-4740-3p,
hsa-miR-4741, hsa-miR-4742-3p, hsa-miR-4742-5p, hsa-miR-4743-3p, hsa-miR-4744, hsa-miR-4745-3p, hsa-miR-4745-5p, hsa-miR-4747-3p, hsa-miR-4747-5p, hsa-miR-4748, hsa-miR-4749-3p, hsa-miR-4753-3p, hsa-miR-4753-5p, hsa-miR-4755-3p, hsa-miR-4755-5p, hsa-miR-4756-5p, hsa-miR-4757-3p, hsa-miR-4757-5p, hsa-miR-4758-5p, hsa-miR-4760-3p, hsa-miR-4761-3p, hsa-miR-4761-5p, hsa-miR-4762-3p, hsa-miR-4762-5p, hsa-miR-4763-3p,
hsa-miR-4764-3p, hsa-miR-4765, hsa-miR-4766-3p, hsa-miR-4766-5p, hsa-miR-4768-3p, hsa-miR-4768-5p, hsa-miR-4769-3p, hsa-miR-4770, hsa-miR-4772-3p, hsa-miR-4772-5p, hsa-miR-4773, hsa-miR-4774-3p, hsa-miR-4775, hsa-miR-4776-3p, hsa-miR-4777-5p, hsa-miR-4778-3p, hsa-miR-4778-5p, hsa-miR-4779, hsa-miR-4780, hsa-miR-4782-3p, hsa-miR-4782-5p, hsa-miR-4783-5p, hsa-miR-4784, hsa-miR-4785, hsa-miR-4786-5p,
hsa-miR-4789-3p, hsa-miR-4789-5p, hsa-miR-4790-3p, hsa-miR-4790-5p, hsa-miR-4791, hsa-miR-4793-3p, hsa-miR-4793-5p, hsa-miR-4794, hsa-miR-4795-3p, hsa-miR-4795-5p, hsa-miR-4796-3p, hsa-miR-4797-3p, hsa-miR-4797-5p, hsa-miR-4799-3p, hsa-miR-4799-5p, hsa-miR-4802-3p, hsa-miR-4802-5p, hsa-miR-4804-3p, hsa-miR-483-3p, hsa-miR-483-5p, hsa-miR-484, hsa-miR-485-5p, hsa-miR-486-3p, hsa-miR-486-5p, hsa-miR-487a-3p,
hsa-miR-488-3p, hsa-miR-488-5p, hsa-miR-489-3p, hsa-miR-490-5p, hsa-miR-491-3p, hsa-miR-491-5p, hsa-miR-493-3p, hsa-miR-493-5p, hsa-miR-494-3p, hsa-miR-495-3p, hsa-miR-495-5p, hsa-miR-496, hsa-miR-497-3p, hsa-miR-497-5p, hsa-miR-498-5p, hsa-miR-4999-3p, hsa-miR-499a-3p, hsa-miR-499a-5p, hsa-miR-499b-3p, hsa-miR-5000-5p, hsa-miR-5001-3p, hsa-miR-5001-5p, hsa-miR-5002-3p, hsa-miR-5002-5p, hsa-miR-5003-3p,
hsa-miR-5003-5p, hsa-miR-5004-3p, hsa-miR-5004-5p, hsa-miR-5006-3p, hsa-miR-5006-5p, hsa-miR-5007-3p, hsa-miR-5008-3p, hsa-miR-5008-5p, hsa-miR-500a-3p, hsa-miR-500a-5p, hsa-miR-500b-3p, hsa-miR-501-5p, hsa-miR-5010-3p, hsa-miR-5010-5p, hsa-miR-5011-3p, hsa-miR-5011-5p, hsa-miR-502-5p, hsa-miR-503-3p, hsa-miR-503-5p, hsa-miR-504-3p, hsa-miR-504-5p, hsa-miR-5047, hsa-miR-505-3p, hsa-miR-505-5p, hsa-miR-506-3p,
hsa-miR-506-5p, hsa-miR-507, hsa-miR-508-3p, hsa-miR-508-5p, hsa-miR-5087, hsa-miR-5088-3p, hsa-miR-5089-3p, hsa-miR-5089-5p, hsa-miR-509-3-5p, hsa-miR-509-3p, hsa-miR-509-5p, hsa-miR-5090, hsa-miR-5094, hsa-miR-510-3p, hsa-miR-510-5p, hsa-miR-511-3p, hsa-miR-511-5p, hsa-miR-512-3p, hsa-miR-513a-5p, hsa-miR-513b-5p, hsa-miR-514a-3p, hsa-miR-514b-3p, hsa-miR-515-5p, hsa-miR-516a-3p, hsa-miR-516b-3p,
hsa-miR-516b-5p, hsa-miR-517-5p, hsa-miR-5186, hsa-miR-5187-3p, hsa-miR-5187-5p, hsa-miR-5189-3p, hsa-miR-5189-5p, hsa-miR-518a-5p, hsa-miR-518c-5p, hsa-miR-5190, hsa-miR-5191, hsa-miR-5192, hsa-miR-5193, hsa-miR-5194, hsa-miR-5195-3p, hsa-miR-5195-5p, hsa-miR-5196-3p, hsa-miR-5196-5p, hsa-miR-5197-3p, hsa-miR-5197-5p, hsa-miR-519a-3p, hsa-miR-519b-3p, hsa-miR-519c-3p, hsa-miR-519d-3p, hsa-miR-519d-5p,
hsa-miR-519e-5p, hsa-miR-520a-3p, hsa-miR-520a-5p, hsa-miR-520b-3p, hsa-miR-520c-3p, hsa-miR-520d-3p, hsa-miR-520d-5p, hsa-miR-520e-3p, hsa-miR-520f-3p, hsa-miR-520f-5p, hsa-miR-520g-3p, hsa-miR-520h, hsa-miR-521, hsa-miR-522-3p, hsa-miR-524-5p, hsa-miR-525-5p, hsa-miR-526b-3p, hsa-miR-526b-5p, hsa-miR-527, hsa-miR-532-3p, hsa-miR-532-5p, hsa-miR-539-3p, hsa-miR-539-5p, hsa-miR-541-3p, hsa-miR-541-5p,
hsa-miR-542-3p, hsa-miR-542-5p, hsa-miR-543, hsa-miR-544a, hsa-miR-544b, hsa-miR-545-3p, hsa-miR-545-5p, hsa-miR-548a-3p, hsa-miR-548a-5p, hsa-miR-548aa, hsa-miR-548ab, hsa-miR-548ac, hsa-miR-548ad-5p, hsa-miR-548ae-3p, hsa-miR-548ae-5p, hsa-miR-548ah-3p, hsa-miR-548ah-5p, hsa-miR-548aj-3p, hsa-miR-548aj-5p, hsa-miR-548ak, hsa-miR-548am-3p, hsa-miR-548am-5p, hsa-miR-548an, hsa-miR-548ao-5p, hsa-miR-548ap-3p,
hsa-miR-548ap-5p, hsa-miR-548aq-3p, hsa-miR-548aq-5p, hsa-miR-548ar-3p, hsa-miR-548ar-5p, hsa-miR-548as-3p, hsa-miR-548as-5p, hsa-miR-548at-3p, hsa-miR-548at-5p, hsa-miR-548au-3p, hsa-miR-548au-5p, hsa-miR-548av-3p, hsa-miR-548av-5p, hsa-miR-548aw, hsa-miR-548ax, hsa-miR-548ay-3p, hsa-miR-548ay-5p, hsa-miR-548az-3p, hsa-miR-548az-5p, hsa-miR-548b-3p, hsa-miR-548b-5p, hsa-miR-548bb-3p, hsa-miR-548bb-5p, hsa-miR-548c-3p, hsa-miR-548c-5p,
hsa-miR-548d-3p, hsa-miR-548d-5p, hsa-miR-548e-3p, hsa-miR-548e-5p, hsa-miR-548f-3p, hsa-miR-548f-5p, hsa-miR-548g-3p, hsa-miR-548g-5p, hsa-miR-548h-3p, hsa-miR-548h-5p, hsa-miR-548i, hsa-miR-548j-3p, hsa-miR-548j-5p, hsa-miR-548k, hsa-miR-548l, hsa-miR-548m, hsa-miR-548n, hsa-miR-548o-3p, hsa-miR-548o-5p, hsa-miR-548p, hsa-miR-548s, hsa-miR-548t-3p, hsa-miR-548t-5p, hsa-miR-548u, hsa-miR-548v,
hsa-miR-548w, hsa-miR-548x-3p, hsa-miR-548x-5p, hsa-miR-548y, hsa-miR-548z, hsa-miR-551b-5p, hsa-miR-552-3p, hsa-miR-555, hsa-miR-556-3p, hsa-miR-556-5p, hsa-miR-557, hsa-miR-5571-3p, hsa-miR-5571-5p, hsa-miR-5572, hsa-miR-5580-3p, hsa-miR-5581-3p, hsa-miR-5582-3p, hsa-miR-5583-5p, hsa-miR-5584-5p, hsa-miR-5585-3p, hsa-miR-5585-5p, hsa-miR-5586-3p, hsa-miR-5587-3p, hsa-miR-5587-5p, hsa-miR-5588-3p,
hsa-miR-5588-5p, hsa-miR-5589-3p, hsa-miR-5589-5p, hsa-miR-559, hsa-miR-5590-3p, hsa-miR-5590-5p, hsa-miR-5591-3p, hsa-miR-561-3p, hsa-miR-561-5p, hsa-miR-562, hsa-miR-564, hsa-miR-567, hsa-miR-568, hsa-miR-5680, hsa-miR-5681a, hsa-miR-5682, hsa-miR-5683, hsa-miR-5684, hsa-miR-5685, hsa-miR-5688, hsa-miR-5689, hsa-miR-569, hsa-miR-5690, hsa-miR-5692a, hsa-miR-5692b,
hsa-miR-5692c, hsa-miR-5693, hsa-miR-5695, hsa-miR-5696, hsa-miR-5697, hsa-miR-5698, hsa-miR-5699-3p, hsa-miR-570-3p, hsa-miR-5700, hsa-miR-5701, hsa-miR-5702, hsa-miR-5703, hsa-miR-5705, hsa-miR-5706, hsa-miR-571, hsa-miR-573, hsa-miR-5739, hsa-miR-574-3p, hsa-miR-574-5p, hsa-miR-575, hsa-miR-576-3p, hsa-miR-576-5p, hsa-miR-577, hsa-miR-578, hsa-miR-5787,
hsa-miR-580-3p, hsa-miR-580-5p, hsa-miR-581, hsa-miR-582-5p, hsa-miR-583, hsa-miR-584-3p, hsa-miR-584-5p, hsa-miR-586, hsa-miR-587, hsa-miR-588, hsa-miR-589-3p, hsa-miR-590-3p, hsa-miR-590-5p, hsa-miR-593-5p, hsa-miR-595, hsa-miR-596, hsa-miR-599, hsa-miR-600, hsa-miR-601, hsa-miR-602, hsa-miR-603, hsa-miR-604, hsa-miR-605-3p, hsa-miR-605-5p, hsa-miR-606,
hsa-miR-6069, hsa-miR-607, hsa-miR-6072, hsa-miR-6074, hsa-miR-6076, hsa-miR-6077, hsa-miR-6078, hsa-miR-6079, hsa-miR-608, hsa-miR-6081, hsa-miR-6082, hsa-miR-6083, hsa-miR-6085, hsa-miR-6086, hsa-miR-6088, hsa-miR-6089, hsa-miR-6090, hsa-miR-610, hsa-miR-612, hsa-miR-6126, hsa-miR-6127, hsa-miR-6128, hsa-miR-6129, hsa-miR-613, hsa-miR-6130,
hsa-miR-6131, hsa-miR-6132, hsa-miR-6133, hsa-miR-6134, hsa-miR-615-3p, hsa-miR-615-5p, hsa-miR-616-3p, hsa-miR-616-5p, hsa-miR-6165, hsa-miR-618, hsa-miR-619-5p, hsa-miR-620, hsa-miR-622, hsa-miR-623, hsa-miR-624-3p, hsa-miR-625-3p, hsa-miR-625-5p, hsa-miR-627-3p, hsa-miR-627-5p, hsa-miR-628-5p, hsa-miR-629-3p, hsa-miR-629-5p, hsa-miR-631, hsa-miR-632, hsa-miR-633,
hsa-miR-634, hsa-miR-636, hsa-miR-637, hsa-miR-638, hsa-miR-639, hsa-miR-641, hsa-miR-642a-3p, hsa-miR-642a-5p, hsa-miR-642b-3p, hsa-miR-644a, hsa-miR-646, hsa-miR-647, hsa-miR-649, hsa-miR-6499-3p, hsa-miR-650, hsa-miR-6500-3p, hsa-miR-6500-5p, hsa-miR-6501-3p, hsa-miR-6501-5p, hsa-miR-6502-3p, hsa-miR-6502-5p, hsa-miR-6503-3p, hsa-miR-6503-5p, hsa-miR-6504-3p, hsa-miR-6504-5p,
hsa-miR-6506-3p, hsa-miR-6506-5p, hsa-miR-6507-3p, hsa-miR-6508-3p, hsa-miR-6508-5p, hsa-miR-6509-3p, hsa-miR-651-3p, hsa-miR-651-5p, hsa-miR-6510-5p, hsa-miR-6511a-5p, hsa-miR-6511b-5p, hsa-miR-6512-3p, hsa-miR-6513-3p, hsa-miR-6513-5p, hsa-miR-6514-3p, hsa-miR-6515-3p, hsa-miR-6515-5p, hsa-miR-6516-3p, hsa-miR-6516-5p, hsa-miR-652-3p, hsa-miR-652-5p, hsa-miR-653-3p, hsa-miR-653-5p, hsa-miR-654-3p, hsa-miR-654-5p,
hsa-miR-655-3p, hsa-miR-655-5p, hsa-miR-656-3p, hsa-miR-657, hsa-miR-658, hsa-miR-660-3p, hsa-miR-660-5p, hsa-miR-661, hsa-miR-663a, hsa-miR-663b, hsa-miR-664a-3p, hsa-miR-664a-5p, hsa-miR-665, hsa-miR-670-3p, hsa-miR-671-5p, hsa-miR-6715a-3p, hsa-miR-6715b-3p, hsa-miR-6715b-5p, hsa-miR-6716-5p, hsa-miR-6718-5p, hsa-miR-6720-5p, hsa-miR-6721-5p, hsa-miR-6722-5p, hsa-miR-6724-5p, hsa-miR-6727-3p,
hsa-miR-6727-5p, hsa-miR-6728-3p, hsa-miR-6728-5p, hsa-miR-6729-3p, hsa-miR-6730-5p, hsa-miR-6731-3p, hsa-miR-6731-5p, hsa-miR-6732-3p, hsa-miR-6732-5p, hsa-miR-6733-5p, hsa-miR-6734-3p, hsa-miR-6735-3p, hsa-miR-6735-5p, hsa-miR-6736-3p, hsa-miR-6736-5p, hsa-miR-6737-3p, hsa-miR-6737-5p, hsa-miR-6738-3p, hsa-miR-6738-5p, hsa-miR-6739-3p, hsa-miR-6739-5p, hsa-miR-6740-5p, hsa-miR-6741-3p, hsa-miR-6741-5p, hsa-miR-6742-3p,
hsa-miR-6743-5p, hsa-miR-6744-3p, hsa-miR-6745, hsa-miR-6746-5p, hsa-miR-6747-3p, hsa-miR-6747-5p, hsa-miR-6748-3p, hsa-miR-6749-3p, hsa-miR-6749-5p, hsa-miR-675-3p, hsa-miR-675-5p, hsa-miR-6750-3p, hsa-miR-6750-5p, hsa-miR-6752-3p, hsa-miR-6753-3p, hsa-miR-6753-5p, hsa-miR-6754-3p, hsa-miR-6754-5p, hsa-miR-6756-3p, hsa-miR-6756-5p, hsa-miR-6757-3p, hsa-miR-6757-5p, hsa-miR-6758-3p, hsa-miR-6758-5p, hsa-miR-6759-3p,
hsa-miR-6759-5p, hsa-miR-676-3p, hsa-miR-676-5p, hsa-miR-6760-3p, hsa-miR-6760-5p, hsa-miR-6761-5p, hsa-miR-6762-3p, hsa-miR-6762-5p, hsa-miR-6763-3p, hsa-miR-6763-5p, hsa-miR-6764-3p, hsa-miR-6764-5p, hsa-miR-6766-3p, hsa-miR-6766-5p, hsa-miR-6768-5p, hsa-miR-6769a-3p, hsa-miR-6769a-5p, hsa-miR-6769b-3p, hsa-miR-6769b-5p, hsa-miR-6770-5p, hsa-miR-6771-3p, hsa-miR-6771-5p, hsa-miR-6772-3p, hsa-miR-6773-3p, hsa-miR-6773-5p,
hsa-miR-6775-3p, hsa-miR-6775-5p, hsa-miR-6776-3p, hsa-miR-6776-5p, hsa-miR-6777-3p, hsa-miR-6777-5p, hsa-miR-6778-3p, hsa-miR-6778-5p, hsa-miR-6779-3p, hsa-miR-6779-5p, hsa-miR-6780a-3p, hsa-miR-6780a-5p, hsa-miR-6780b-3p, hsa-miR-6780b-5p, hsa-miR-6781-5p, hsa-miR-6782-3p, hsa-miR-6782-5p, hsa-miR-6783-3p, hsa-miR-6783-5p, hsa-miR-6784-3p, hsa-miR-6784-5p, hsa-miR-6785-5p, hsa-miR-6786-3p, hsa-miR-6787-3p, hsa-miR-6787-5p,
hsa-miR-6788-5p, hsa-miR-6789-3p, hsa-miR-6789-5p, hsa-miR-6790-3p, hsa-miR-6790-5p, hsa-miR-6791-3p, hsa-miR-6791-5p, hsa-miR-6792-3p, hsa-miR-6792-5p, hsa-miR-6793-3p, hsa-miR-6794-3p, hsa-miR-6794-5p, hsa-miR-6795-3p, hsa-miR-6795-5p, hsa-miR-6796-5p, hsa-miR-6797-3p, hsa-miR-6797-5p, hsa-miR-6798-3p, hsa-miR-6798-5p, hsa-miR-6799-3p, hsa-miR-6799-5p, hsa-miR-6800-3p, hsa-miR-6801-3p, hsa-miR-6802-5p, hsa-miR-6804-3p,
hsa-miR-6805-5p, hsa-miR-6806-3p, hsa-miR-6806-5p, hsa-miR-6807-3p, hsa-miR-6807-5p, hsa-miR-6808-3p, hsa-miR-6808-5p, hsa-miR-6809-3p, hsa-miR-6809-5p, hsa-miR-6810-3p, hsa-miR-6810-5p, hsa-miR-6811-3p, hsa-miR-6811-5p, hsa-miR-6812-5p, hsa-miR-6813-3p, hsa-miR-6813-5p, hsa-miR-6814-5p, hsa-miR-6815-3p, hsa-miR-6815-5p, hsa-miR-6816-3p, hsa-miR-6816-5p, hsa-miR-6817-3p, hsa-miR-6817-5p, hsa-miR-6818-3p, hsa-miR-6818-5p,
hsa-miR-6819-3p, hsa-miR-6819-5p, hsa-miR-6820-3p, hsa-miR-6820-5p, hsa-miR-6821-3p, hsa-miR-6822-5p, hsa-miR-6823-3p, hsa-miR-6824-3p, hsa-miR-6824-5p, hsa-miR-6825-5p, hsa-miR-6826-3p, hsa-miR-6826-5p, hsa-miR-6828-5p, hsa-miR-6829-3p, hsa-miR-6829-5p, hsa-miR-6830-3p, hsa-miR-6830-5p, hsa-miR-6831-5p, hsa-miR-6832-3p, hsa-miR-6832-5p, hsa-miR-6833-3p, hsa-miR-6835-3p, hsa-miR-6835-5p, hsa-miR-6836-3p, hsa-miR-6836-5p,
hsa-miR-6837-3p, hsa-miR-6837-5p, hsa-miR-6838-3p, hsa-miR-6838-5p, hsa-miR-6839-3p, hsa-miR-6839-5p, hsa-miR-6840-3p, hsa-miR-6841-3p, hsa-miR-6843-3p, hsa-miR-6845-3p, hsa-miR-6845-5p, hsa-miR-6846-5p, hsa-miR-6847-3p, hsa-miR-6847-5p, hsa-miR-6848-3p, hsa-miR-6848-5p, hsa-miR-6849-3p, hsa-miR-6849-5p, hsa-miR-6851-5p, hsa-miR-6852-3p, hsa-miR-6852-5p, hsa-miR-6853-3p, hsa-miR-6853-5p, hsa-miR-6854-3p, hsa-miR-6855-3p,
hsa-miR-6855-5p, hsa-miR-6856-5p, hsa-miR-6857-3p, hsa-miR-6858-5p, hsa-miR-6860, hsa-miR-6861-5p, hsa-miR-6862-3p, hsa-miR-6862-5p, hsa-miR-6865-3p, hsa-miR-6865-5p, hsa-miR-6866-3p, hsa-miR-6867-3p, hsa-miR-6867-5p, hsa-miR-6868-3p, hsa-miR-6869-5p, hsa-miR-6870-3p, hsa-miR-6870-5p, hsa-miR-6871-3p, hsa-miR-6871-5p, hsa-miR-6872-3p, hsa-miR-6873-3p, hsa-miR-6873-5p, hsa-miR-6874-5p, hsa-miR-6875-3p, hsa-miR-6875-5p,
hsa-miR-6876-5p, hsa-miR-6877-3p, hsa-miR-6878-3p, hsa-miR-6878-5p, hsa-miR-6879-5p, hsa-miR-6880-5p, hsa-miR-6881-3p, hsa-miR-6881-5p, hsa-miR-6882-3p, hsa-miR-6882-5p, hsa-miR-6883-3p, hsa-miR-6883-5p, hsa-miR-6884-3p, hsa-miR-6884-5p, hsa-miR-6885-3p, hsa-miR-6885-5p, hsa-miR-6886-3p, hsa-miR-6887-3p, hsa-miR-6887-5p, hsa-miR-6888-5p, hsa-miR-6889-3p, hsa-miR-6889-5p, hsa-miR-6890-3p, hsa-miR-6890-5p, hsa-miR-6891-3p,
hsa-miR-6891-5p, hsa-miR-6892-3p, hsa-miR-6892-5p, hsa-miR-6893-5p, hsa-miR-6895-3p, hsa-miR-6895-5p, hsa-miR-7-1-3p, hsa-miR-7-2-3p, hsa-miR-7-5p, hsa-miR-708-3p, hsa-miR-708-5p, hsa-miR-7106-3p, hsa-miR-7106-5p, hsa-miR-7107-3p, hsa-miR-7107-5p, hsa-miR-7108-5p, hsa-miR-7109-3p, hsa-miR-7109-5p, hsa-miR-711, hsa-miR-7110-3p, hsa-miR-7111-3p, hsa-miR-7111-5p, hsa-miR-7112-3p, hsa-miR-7112-5p, hsa-miR-7113-3p,
hsa-miR-7113-5p, hsa-miR-7150, hsa-miR-7151-3p, hsa-miR-7151-5p, hsa-miR-7152-3p, hsa-miR-7152-5p, hsa-miR-7154-3p, hsa-miR-7155-3p, hsa-miR-7155-5p, hsa-miR-7156-3p, hsa-miR-7156-5p, hsa-miR-7157-3p, hsa-miR-7157-5p, hsa-miR-7158-5p, hsa-miR-7159-3p, hsa-miR-7159-5p, hsa-miR-7160-5p, hsa-miR-7161-3p, hsa-miR-7161-5p, hsa-miR-7162-5p, hsa-miR-744-3p, hsa-miR-744-5p, hsa-miR-7515, hsa-miR-758-3p, hsa-miR-758-5p,
hsa-miR-759, hsa-miR-760, hsa-miR-761, hsa-miR-762, hsa-miR-765, hsa-miR-766-3p, hsa-miR-766-5p, hsa-miR-769-3p, hsa-miR-7702, hsa-miR-7703, hsa-miR-7704, hsa-miR-7705, hsa-miR-7843-3p, hsa-miR-7843-5p, hsa-miR-7844-5p, hsa-miR-7845-5p, hsa-miR-7846-3p, hsa-miR-7847-3p, hsa-miR-7848-3p, hsa-miR-7849-3p, hsa-miR-7850-5p, hsa-miR-7851-3p, hsa-miR-7852-3p, hsa-miR-7853-5p, hsa-miR-7854-3p,
hsa-miR-7855-5p, hsa-miR-7856-5p, hsa-miR-7973, hsa-miR-7974, hsa-miR-7975, hsa-miR-7976, hsa-miR-7977, hsa-miR-8052, hsa-miR-8054, hsa-miR-8055, hsa-miR-8057, hsa-miR-8059, hsa-miR-8062, hsa-miR-8063, hsa-miR-8064, hsa-miR-8066, hsa-miR-8067, hsa-miR-8068, hsa-miR-8069, hsa-miR-8071, hsa-miR-8072, hsa-miR-8073, hsa-miR-8075, hsa-miR-8076, hsa-miR-8077,
hsa-miR-8079, hsa-miR-8080, hsa-miR-8081, hsa-miR-8082, hsa-miR-8083, hsa-miR-8084, hsa-miR-8085, hsa-miR-8087, hsa-miR-8089, hsa-miR-8485, hsa-miR-873-5p, hsa-miR-874-3p, hsa-miR-874-5p, hsa-miR-875-3p, hsa-miR-876-5p, hsa-miR-877-3p, hsa-miR-877-5p, hsa-miR-887-5p, hsa-miR-888-5p, hsa-miR-889-5p, hsa-miR-890, hsa-miR-891a-3p, hsa-miR-892a, hsa-miR-892b, hsa-miR-892c-5p,
hsa-miR-9-3p, hsa-miR-9-5p, hsa-miR-922, hsa-miR-92a-2-5p, hsa-miR-92a-3p, hsa-miR-92b-3p, hsa-miR-93-3p, hsa-miR-93-5p, hsa-miR-933, hsa-miR-935, hsa-miR-936, hsa-miR-937-3p, hsa-miR-937-5p, hsa-miR-938, hsa-miR-939-3p, hsa-miR-939-5p, hsa-miR-940, hsa-miR-942-3p, hsa-miR-942-5p, hsa-miR-943, hsa-miR-944, hsa-miR-95-5p, hsa-miR-9500, hsa-miR-96-3p, hsa-miR-98-3p,
hsa-miR-98-5p, hsa-miR-99a-5p, hsa-miR-99b-3p, hsa-miR-99b-5p
